Phenotype: scaphium
Species: Danio rerio
Database: ZFIN single-gene phenotypes, by affected structure or process
Description: The scaphium is a modification of NA 1 in which the neural arch is reduced and fused to a cup-shaped ossification of membrane bone, the concha. The second Weberian ossicle, consisting of three parts: the concha, the ascending process, and the articulating process.
Identifier: ZFA:0000429
Parent terms: is a neural arch; part of Weberian ossicle; part of vertebra 1
Aspect: zebrafish anatomy

Genes whose perturbation gives this phenotype (2):
- nkx3-2 (NK3 homeobox 2): (absence of anatomical entity) nkx3-2<uu2803/uu2803>; ba2Tg (AB) ZDB-PUB-210820-6
- fgfr3 (fibroblast growth factor receptor 3): (ossification delayed) fgfr3<zf3388/zf3388> (AB) ZDB-PUB-200710-20; (morphology) fgfr3<zf3388/zf3388> (AB) ZDB-PUB-200710-20; (poorly ossified) fgfr3<zf3388/zf3388> (AB) ZDB-PUB-200710-20; 3 more
